homologous chromosome segregation (GO:0045143)
Caenorhabditis elegans, WormEnrichr library Coexpression Predicted GO Biological Process 2018

Set type: genes predicted for the term from their co-expression with genes already linked to it

Genes (190):
rrf-3, sart-3, rpt-1, wago-4, ufd-3, ZK973.1, hpr-17, prg-1, pold-1, aka-1, pash-1, npp-6, hira-1, ran-3, aap-1, cdt-2, crml-1, gon-4, nfx-1, atx-3, mlst-8, wee-1.3, rad-50, drh-3, hrde-1,
ima-1, rpl-11.1, C17G10.1, smc-4, sdha-2, hcp-4, hpo-9, npp-15, athp-2, cdc-7, chl-1, nmy-2, ect-2, drp-1, lex-1, npp-14, egg-4, tbc-2, mut-14, cas-2, rcor-1, inx-22, apc-1, isw-1, fem-3,
puf-6, ima-2, nish-1, abi-1, tim-1, kca-1, ifet-1, oma-2, npp-9, coh-4, xpf-1, sqv-1, mex-5, pole-1, pup-2, zif-1, snpc-1.2, ntl-2.2, rtel-1, dna-2, nos-1, sqv-5, msh-2, mut-7, pgap-1,
zipt-7.1, aspm-1, czw-1, sin-3, smgl-2, cdc-48.1, zwl-1, parg-1, him-6, msh-5, exo-1, swah-1, rpn-2, mex-1, zyg-9, him-1, tdc-1, cpb-3, spd-2, nse-4, ztf-8, plk-2, meg-4, spd-5, catp-6,
cep-1, immt-2, daf-18, plk-1, cdc-25.1, rad-51, dog-1, gly-14, erl-1, such-1, npp-21, icp-1, let-99, samp-1, cyp-31A3, npp-10, rnp-8, ani-2, glh-2, acly-2, rec-8, ipla-3, parn-1, orc-1, gon-14,
cin-4, gfat-2, F26F2.7, daz-1, ocrl-1, sep-1, htp-3, puf-5, glp-1, R05D3.12, cyp-31A2, atl-1, zyg-11, rpn-5, gld-3, cku-70, gld-1, gla-3, cpg-1, spn-4, K12D12.5, tbcd-1, ego-1, sun-1, hop-1,
hcp-1, rme-2, klp-19, puf-8, polq-1, prde-1, cgh-1, mre-11, him-17, pigg-1, F52C6.3, usip-1, cpb-1, Y57A10A.31, rod-1, met-2, msh-6, clk-2, scc-1, ints-2, rga-3, vha-7, T16G12.6, fan-1, puf-3,
tpp-2, eri-1, wrn-1, cec-10, srgp-1, hcp-2, coh-3, inx-14, asfl-1, elli-1, aptf-3, F25G6.9, F56D2.2, ced-3, him-3
